Organism: Candida albicans SC5314
Source: Gene Ontology annotations
Aspect: biological process
Evidence codes: IBA biological aspect of ancestor; IEA electronic annotation; IMP mutant phenotype

Genes annotated directly (3):
- APS3 (Aps3p): acts upstream of or within, IMP PMID:20870878
- BUD7 (exomer complex subunit): acts upstream of or within, IEA
- PEP1 (type I sorting receptor): acts upstream of or within, IEA | involved in, IBA

Genes annotated directly: involved in, IBA (12):
- APL4 (Apl4p)
- APL5 (Apl5p)
- APM1 (Apm1p)
- APM4 (Apm4p)
- CAALFM_C200490WA (uncharacterized protein)
- CAALFM_C600430CA (uncharacterized protein)
- GGA2 (phosphatidylinositol 4-phosphate-binding protein)
- PEP12 (SNAP receptor)
- VAM3 (SNAP receptor)
- VPS52 (Vps52p)
- VPS54
- VTI1 (v-SNARE protein)

GO term: Golgi to vacuole transport
The directed movement of substances from the Golgi to the vacuole.
Identifier: GO:0006896
Synonyms: Golgi to vacuole vesicle-mediated transport
Parent terms: is a post-Golgi vesicle-mediated transport; is a vacuolar transport
